regulation of endosome organization
Homo sapiens, Gene Ontology annotations

Any process that modulates the frequency, rate or extent of endosome organization.

Identifier: GO:1904978
Synonyms: regulation of endosome organisation
Parent terms: is a regulation of organelle organization
Regulates: regulates endosome organization
Child terms with annotated genes: negative regulation of endosome organization (2); positive regulation of endosome organization (3); regulation of intralumenal vesicle formation (4)
Aspect: biological process
Evidence codes: IDA direct assay; TAS traceable author statement

Genes annotated directly (2):
- SCARB2 (scavenger receptor class B member 2): involved in, TAS PMID:12356916
- TOM1 (target of myb1 membrane trafficking protein): involved in, IDA PMID:25588840

Further genes annotated to more specific terms (5):
- PLD3 (phospholipase D family member 3)
- PLD4 (phospholipase D family member 4)
- PRKN (parkin RBR E3 ubiquitin protein ligase)
- RAB7A (RAB7A, member RAS oncogene family)
- SYNJ1 (synaptojanin 1)
